Organism: Homo sapiens
Source: Alliance of Genome Resources disease annotations
Evidence codes: IAGP association of genotype and phenotype; IEA electronic annotation

Associated genes (1):
- SOS1 (SOS Ras/Rac guanine nucleotide exchange factor 1): implicated via orthology, IEA based on Sos1 (Mmu) | implicated, IAGP PMID:17143285; IAGP PMID:17143282; IAGP PMID:17586837; 1 more

Disease: Noonan syndrome 4
A Noonan syndrome that has material basis in heterozygous mutation in the SOS1 gene on chromosome 2p22.
Identifier: DOID:0060582
Synonyms: NS4
Parent terms: is a autosomal dominant disease; is a Noonan syndrome
